# actin-based cell projection

Organism: Homo sapiens
Source: Harmonizome dataset GO Cellular Component Annotations 2023
Set type: cellular component
Association: gene-cellular component associations from curated gene annotations
Measurement: association by literature curation

Genes (85):
VIL1, MYO1H, ANKS4B, CD44, MYO1C, TEK, PDPN, KITLG, RAPGEF3, TGFB1, ESPN, MYO7B, MYO1D, PODXL, TRPV4, NHERF1, UTRN, LRRK2, FSCN1, SCIMP, MTM1, SPATA13, FSCN3, WWOX, ITGB1,
MYO3A, AOC3, TUBB3, ACTN2, JAM3, MYO7A, CBLIF, SPN, TENM2, ENPP7, USH1C, LCP1, PPP1R9B, RUFY3, CLIC4, MYO1E, GRXCR2, MYO1F, ACTC1, DAG1, WASH3P, MYO15A, RDX, SHTN1, CDC42,
CD302, DNALI1, SPEF1, FGF13, MYO1G, PROM1, MYO1A, SLC27A4, GPM6A, PDGFA, UNC5C, DMD, CXADR, EZR, ICAM2, ATP6V1B1, CLRN1, ACTA1, VCAM1, RIPOR2, NF2, MYO1B, HYAL2, ERMN, MYO10,
TWF1, ACTG2, STARD10, PROM2, IQGAP2, ANGPT1, MSN, TBC1D10A, TWF2, ACTA2

Link: http://amigo.geneontology.org/amigo/term/GO:0098858
